Organism: Gallus gallus
Source: Gene Ontology annotations
Aspect: biological process
Evidence codes: IEA electronic annotation; ISA sequence alignment

Genes annotated directly (4):
- RYR2 (ryanodine receptor 2): involved in, IEA
- TBX20 (T-box 20): involved in, IEA
- HES1 (hes family bHLH transcription factor 1): involved in, IEA
- ATVR1 (serine/threonine-protein kinase receptor): involved in, IEA; ISA PMID:10885742

Further genes annotated to more specific terms (18):
- ALDH1A2 (aldehyde dehydrogenase 1 family member A2)
- ASB2 (ankyrin repeat and SOCS box containing 2)
- CCDC103 (coiled-coil domain containing 103)
- CCDC39 (coiled-coil domain containing 39)
- CCDC40 (coiled-coil domain containing 40)
- CER1 (cerberus 1, DAN family BMP antagonist)
- DLL1 (delta like canonical Notch ligand 1)
- DNAAF1 (dynein axonemal assembly factor 1)
- DVL1 (dishevelled segment polarity protein 1)
- GATA4 (GATA binding protein 4)
- IHH (indian hedgehog)
- NOTCH1 (notch 1)
- NOTCH2 (notch 2)
- NPHP3 (nephrocystin 3)
- PITX2 (paired like homeodomain 2)
- SMO (smoothened, frizzled class receptor)
- VANGL2 (VANGL planar cell polarity protein 2)
- ZIC3 (Zic family member 3)

GO term: embryonic heart tube morphogenesis
The process in which the anatomical structures of the embryonic heart tube are generated and organized. The embryonic heart tube is an epithelial tube that will give rise to the mature heart.
Identifier: GO:0003143
Parent terms: is a embryonic morphogenesis; is a epithelial tube morphogenesis; part of heart morphogenesis; part of embryonic heart tube development; part of embryonic organ morphogenesis
Child terms with annotated genes: heart looping (19)
